baicalein CTD 00000302
Homo sapiens, Enrichr library DSigDB

Set type: genes related to a drug: targets, kinase assay hits, perturbation signatures and literature links
Resource: http://tanlab.ucdenver.edu/DSigDB/DSigDBv1.0/

Genes (72):
- ABCC1 (ATP binding cassette subfamily C member 1 (ABCC1 blood group))
- ABL1 (ABL proto-oncogene 1, non-receptor tyrosine kinase)
- AHR (aryl hydrocarbon receptor)
- AKR1C4 (aldo-keto reductase family 1 member C4)
- AKT1 (AKT serine/threonine kinase 1)
- ALDH1A1 (aldehyde dehydrogenase 1 family member A1)
- ALOX12 (arachidonate 12-lipoxygenase, 12S type)
- ALOX15 (arachidonate 15-lipoxygenase)
- APEX1 (apurinic/apyrimidinic endodeoxyribonuclease 1)
- BAX (BCL2 associated X, apoptosis regulator)
- BLM (BLM RecQ like helicase)
- CASP6 (caspase 6)
- CCNA2 (cyclin A2)
- CCND1 (cyclin D1)
- CDK4 (cyclin dependent kinase 4)
- CFTR (CF transmembrane conductance regulator)
- CSF2 (colony stimulating factor 2)
- CYP1A1 (cytochrome P450 family 1 subfamily A member 1)
- CYP1A2 (cytochrome P450 family 1 subfamily A member 2)
- CYP1B1 (cytochrome P450 family 1 subfamily B member 1)
- CYP2C19 (cytochrome P450 family 2 subfamily C member 19)
- CYP2C9 (cytochrome P450 family 2 subfamily C member 9)
- CYP2D6 (cytochrome P450 family 2 subfamily D member 6 (gene/pseudogene))
- CYP3A4 (cytochrome P450 family 3 subfamily A member 4)
- EGLN1 (egl-9 family hypoxia inducible factor 1)
- FEN1 (flap structure-specific endonuclease 1)
- GAPDH (glyceraldehyde-3-phosphate dehydrogenase)
- GPR35 (G protein-coupled receptor 35)
- GSK3B (glycogen synthase kinase 3 beta)
- HES1 (hes family bHLH transcription factor 1)
- HEY1 (hes related family bHLH transcription factor with YRPW motif 1)
- HEY2 (hes related family bHLH transcription factor with YRPW motif 2)
- HIF1AN (hypoxia inducible factor 1 subunit alpha inhibitor)
- HPGD (15-hydroxyprostaglandin dehydrogenase)
- HSD11B2 (hydroxysteroid 11-beta dehydrogenase 2)
- HSD17B10 (hydroxysteroid 17-beta dehydrogenase 10)
- INS (insulin)
- KDM4E (lysine demethylase 4E)
- L3MBTL1 (L3MBTL histone methyl-lysine binding protein 1)
- MAPK1 (mitogen-activated protein kinase 1)
- MAPK3 (mitogen-activated protein kinase 3)
- MAPK8 (mitogen-activated protein kinase 8)
- MAPT (microtubule associated protein tau)
- MGAM (maltase-glucoamylase)
- MMP2 (matrix metallopeptidase 2)
- MMP9 (matrix metallopeptidase 9)
- NAT1 (N-acetyltransferase 1)
- NFKB1 (nuclear factor kappa B subunit 1)
- NFKBIB (NFKB inhibitor beta)
- NOTCH1 (notch receptor 1)
- NR0B1 (nuclear receptor subfamily 0 group B member 1)
- NR3C1 (nuclear receptor subfamily 3 group C member 1)
- NR5A1 (nuclear receptor subfamily 5 group A member 1)
- PLA2G7 (phospholipase A2 group VII)
- PLAU (plasminogen activator, urokinase)
- PMAIP1 (phorbol-12-myristate-13-acetate-induced protein 1)
- POLH (DNA polymerase eta)
- POLK (DNA polymerase kappa)
- PRKCA (protein kinase C alpha)
- PSIP1 (PC4 and SRSF1 interacting protein 1)
- PTGS2 (prostaglandin-endoperoxide synthase 2)
- RB1 (RB transcriptional corepressor 1)
- RECQL (RecQ like helicase)
- RELA (RELA proto-oncogene, NF-kB subunit)
- RIN1 (Ras and Rab interactor 1)
- SMARCA2 (SWI/SNF related BAF chromatin remodeling complex subunit ATPase 2)
- TDP1 (tyrosyl-DNA phosphodiesterase 1)
- THRB (thyroid hormone receptor beta)
- TP53 (tumor protein p53)
- TRA (T cell receptor alpha locus)
- UGT2B15 (UDP glucuronosyltransferase family 2 member B15)
- VEGFA (vascular endothelial growth factor A)
